Organism: Mus musculus
Source: Gene Ontology annotations
Aspect: molecular function
Evidence codes: IEA electronic annotation; ISO sequence orthology; ISS sequence or structural similarity

Genes annotated directly (1):
- Pepd (peptidase D): enables, IEA; ISS; ISO

GO term: proline dipeptidase activity
Catalysis of the reaction: H2O + a dipeptide with proline at the C-terminal = L-proline + a standard alpha amino acid.
Identifier: GO:0102009
Parent terms: is a dipeptidase activity
